# soft tissue sarcoma cell

Organism: Homo sapiens
Source: TISSUES (Jensen lab), knowledge channel; confidence from 1 to 5
Aspect: BrendaTissueOBO

A malignant tumor that begins in the muscle, fat, fibrous tissue, blood vessels, or other "soft" supporting tissues of the body. Soft tissue sarcomas do not originate in bone or cartilage.

Genes annotated directly (1):
- SFRP4 (secreted frizzled related protein 4): confidence 4, UniProtKB-RC

Identifier: BTO:0004779
Parent terms: is a skeletal muscle cancer cell
